ataxia-telangiectasia-like disorder 1
Homo sapiens, Alliance of Genome Resources disease annotations

An autosomal recessive cerebellar ataxia that is characterized clinically by progressive cerebellar degeneration resulting in ataxia and oculomotor apraxia and that has material basis in homozygous or compound heterozygous mutation in the MRE11A gene (MRE11) on chromosome 11q21.

Identifier: DOID:0081384
Synonyms: ATLD1; MRE11-RELATED CONDITION
Parent terms: is a Ataxia Telangiectasia Like Disorder
Evidence codes: IAGP association of genotype and phenotype; IEA electronic annotation

Associated genes (1):
- MRE11 (MRE11 double strand break repair nuclease): implicated, IAGP | implicated via orthology, IEA based on mre11 (Dme)
